# HP_LAMELLAR_CATARACT

Organism: Homo sapiens
Source: MSigDB 2026.2.Hs, Human Phenotype Ontology

Lamellar cataract. A congenital cataract in which opacity is limited to layers of the lens external to the nucleus (i.e., the perinuclear region), i.e., between the nuclear and cortical layers of the lens. [https://orcid.org/0000-0002-0736-9199]

Members (7):
BFSP1, CRYBA4, CRYGB, CRYGS, HSF4, LIM2, MIP

Exact source: HP:0007971
